Gene set: PMC3228218__F1
Species: Homo sapiens
Database: Harmonizome dataset PFOCR Pathway Figure Associations 2024
Description: HCG/MET signaling pathway [] (Pathway Figure Optical Character Recognition, )
Study: PMC3228218
Link: https://pfocr.wikipathways.org/figures/PMC3228218__F1.html
Set type: pathway
Association: protein-pathway associations extracted from figures in published literature
Measurement: association by literature curation

Genes (9):
- BAD (BCL2 associated agonist of cell death)
- CDC42 (cell division cycle 42)
- CDK6 (cyclin dependent kinase 6)
- CRK (CRK proto-oncogene, adaptor protein)
- ETS1 (ETS proto-oncogene 1, transcription factor)
- GAB1 (GRB2 associated binding protein 1)
- GRB2 (growth factor receptor bound protein 2)
- HGF (hepatocyte growth factor)
- RAC1 (Rac family small GTPase 1)
